PD011662
Homo sapiens, Probes & Drugs

Targets (5):
- CYP1A2 (cytochrome P450 family 1 subfamily A member 2): biochemical pActivity 5.4
- CYP2C19 (cytochrome P450 family 2 subfamily C member 19): biochemical pActivity 5.6
- CYP2C9 (cytochrome P450 family 2 subfamily C member 9): biochemical pActivity 5.3
- CYP2D6 (cytochrome P450 family 2 subfamily D member 6 (gene/pseudogene)): biochemical pActivity 5.4
- CYP3A4 (cytochrome P450 family 3 subfamily A member 4): biochemical pActivity 5.5
